Compound: Lornoxicam
Species: Homo sapiens
Database: DSigDB
Evidence: PubChem bioassay activity

Targets (1):
- POLI (DNA polymerase iota): Potency 79.4328 uM
